Organism: Mus musculus
Source: Gene Ontology annotations
Aspect: biological process
Evidence codes: IBA biological aspect of ancestor; IDA direct assay; IEA electronic annotation; IEP expression pattern; IGI genetic interaction; IMP mutant phenotype; ISO sequence orthology; ISS sequence or structural similarity; TAS traceable author statement

Genes annotated directly (188):
- Drd1: acts upstream of or within, IMP PMID:13679419; IMP PMID:14981263; IMP PMID:9427321
- Hmgcr: acts upstream of or within, IGI with Nf1 PMID:16271875
- Mir652: acts upstream of or within, IEP PMID:25858512
- Mir128-1: acts upstream of or within, IEP PMID:25858512
- Mir145a: acts upstream of or within, IEP PMID:25858512
- Nr2e1: acts upstream of or within, IMP PMID:16289828
- Mir218-1: acts upstream of or within, IEP PMID:25858512
- Mpp2: involved in, IMP PMID:26880549
- Mir92-1: acts upstream of or within, IEP PMID:25858512
- Nlgn3 (neuroligin 3): involved in, IMP PMID:21808020
- Mir24-1: acts upstream of or within, IEP PMID:25858512
- Lrrtm1: acts upstream of or within, IGI with Lrrtm2 (occurs in hippocampus) PMID:23931994
- Mir410: acts upstream of or within, IEP PMID:25858512
- Mir26a-1: acts upstream of or within, IEP PMID:25858512
- Mir218-2: acts upstream of or within, IEP PMID:25858512
- Mir15a: acts upstream of or within, IEP PMID:25858512
- Mir23a: acts upstream of or within, IEP PMID:25858512
- Mir467b: acts upstream of or within, IEP PMID:25858512
- Mir19b-1: acts upstream of or within, IEP PMID:25858512
- Mir19b-2: acts upstream of or within, IEP PMID:25858512
- Mir92b: acts upstream of or within, IEP PMID:25858512
- Mir744: acts upstream of or within, IEP PMID:25858512
- Grin2c: involved in, IBA
- Mirlet7f-2: acts upstream of or within, IEP PMID:25858512
- Mir100: acts upstream of or within, IEP PMID:25858512
- Mir30c-2: acts upstream of or within, IEP PMID:25858512
- Mir98: acts upstream of or within, IEP PMID:25858512
- Mir484: acts upstream of or within, IEP PMID:25858512
- Mapk1: acts upstream of or within, IGI with Grin2a PMID:20661302
- Serpine2: acts upstream of or within, IMP PMID:9169529
- Mir378a: acts upstream of or within, IEP PMID:25858512
- Mir551b: acts upstream of or within, IEP PMID:25858512
- S100b: involved in, IEA
- Mir9-3: acts upstream of or within, IEP PMID:25858512
- Mir127: acts upstream of or within, IEP PMID:25858512
- Mir383: acts upstream of or within, IEP PMID:25858512
- Mir30a: acts upstream of or within, IEP PMID:25858512
- Mir330: acts upstream of or within, IEP PMID:25858512
- Shank2: involved in, IMP (occurs in CA1 field of hippocampus) PMID:22699620
- Grin2a: acts upstream of or within, IMP PMID:16901514; IGI with Rasgrf2 PMID:20661302; IGI with Mapk1 PMID:20661302; IGI with Grin2b PMID:20661302 | involved in, IBA
- Camk2b (calcium/calmodulin-dependent protein kinase II, beta): acts upstream of or within, ISO
- Nfatc4 (nuclear factor of activated T cells, cytoplasmic, calcineurin dependent 4): involved in, IMP PMID:22586092
- Mir221: acts upstream of or within, IEP PMID:25858512
- Mir101b: acts upstream of or within, IEP PMID:25858512
- Dbi: acts upstream of or within, IDA PMID:17150371
- Mir19a: acts upstream of or within, IEP PMID:25858512
- Mir433: acts upstream of or within, IEP PMID:25858512 | involved in, IEA
- Stx4a: involved in, IEA; ISO
- Mir342: acts upstream of or within, IEP PMID:25858512 | involved in, IEA
- Mir138-2 (microRNA 138-2): acts upstream of or within, IEP PMID:25858512
- Mir93: acts upstream of or within, IEP PMID:25858512
- Mir151: acts upstream of or within, IEP PMID:25858512
- Mir195a: acts upstream of or within, IEP PMID:25858512
- Mir382: acts upstream of or within, IEP PMID:25858512
- Gria3: involved in, IMP PMID:28103481
- Slc24a2: acts upstream of or within, IMP PMID:16407245 | involved in, IBA
- Mir30b: acts upstream of or within, IEP PMID:25858512
- Mirlet7c-1 (microRNA let7c-1): acts upstream of or within, IEP PMID:25858512
- Mir541: acts upstream of or within, IEP PMID:25858512 | involved in, IEA
- Mir337: acts upstream of or within, IEP PMID:25858512 | involved in, IEA
- Mir30e (microRNA 30e): acts upstream of or within, IEP PMID:25858512
- Ntrk2: involved in, IMP PMID:12367511
- Mir106b: acts upstream of or within, IEP PMID:25858512
- Itpr3 (inositol 1,4,5-triphosphate receptor 3): acts upstream of or within, IMP PMID:18417102
- Mir181b-1: acts upstream of or within, IEP PMID:25858512
- Mir328: acts upstream of or within, IEP PMID:25858512
- Mir148b: acts upstream of or within, IEP PMID:25858512
- Slc8a3: acts upstream of or within, IMP (occurs in hippocampal formation) PMID:29274751 | involved in, IMP PMID:21593315; IEA
- Mir9-1: acts upstream of or within, IEP PMID:25858512
- Mir29b-2: acts upstream of or within, IEP PMID:25858512
- Mir300: acts upstream of or within, IEP PMID:25858512
- Mir26a-2 (microRNA 26a-2): acts upstream of or within, IEP PMID:25858512
- Mir22: acts upstream of or within, IEP PMID:25858512
- Mir384: acts upstream of or within, IEP PMID:25858512
- Crh: involved in, ISO; IEA
- Mir770: acts upstream of or within, IEP PMID:25858512
- Mir153 (microRNA 153): acts upstream of or within, IEP PMID:25858512
- Mir369: acts upstream of or within, IEP PMID:25858512
- Mir487b (microRNA 487b): acts upstream of or within, IEP PMID:25858512
- Mir486: acts upstream of or within, IEP PMID:25858512
- Slc24a1: involved in, IBA
- Mir129-2: acts upstream of or within, IEP PMID:25858512
- Enpp1 (ectonucleotide pyrophosphatase/phosphodiesterase 1): involved in, IMP (part of response to dietary excess; occurs in hippocampus) PMID:31730234
- Lrrtm2: acts upstream of or within, IGI with Lrrtm1 (occurs in hippocampus) PMID:23931994
- Mir338 (microRNA 338): acts upstream of or within, IEP PMID:25858512
- Mir324: acts upstream of or within, IEP PMID:25858512 | involved in, IEA
- Grin2b: acts upstream of or within, IMP PMID:16901514; IGI with Grin2a PMID:20661302 | involved in, IBA
- Tshz3: involved in, IMP PMID:27668656
- Mir17: acts upstream of or within, IEP PMID:25858512
- Syt12: involved in, IMP PMID:23739973
- Mir667: acts upstream of or within, IEP PMID:25858512 | involved in, IEA
- Mir28a: acts upstream of or within, IEP PMID:25858512
- Chrd: involved in, IMP (part of regulation of neuronal synaptic plasticity) PMID:17634368
- Vamp2: acts upstream of or within, IMP PMID:23395379
- Large1: acts upstream of or within, IMP PMID:29915039
- Mir381: acts upstream of or within, IEP PMID:25858512
- Reln: involved in, IMP PMID:21852430
- Mir672: acts upstream of or within, IEP PMID:25858512
- Mir411 (microRNA 411): acts upstream of or within, IEP PMID:25858512
- Mir301b: acts upstream of or within, IEP PMID:25858512
- Mir125b-1: acts upstream of or within, IEP PMID:25858512
- Slitrk4: acts upstream of or within, IMP (occurs in amygdala) PMID:38736483
- Mir92-2: acts upstream of or within, IEP PMID:25858512
- Mirlet7f-1 (microRNA let7f-1): acts upstream of or within, IEP PMID:25858512
- Stx3: acts upstream of or within, IMP PMID:23395379
- Mecp2: acts upstream of or within, IMP PMID:16087343
- Mir30c-1: acts upstream of or within, IEP PMID:25858512
- Nog: involved in, IMP (part of regulation of neuronal synaptic plasticity) PMID:17634368
- Rasgrf2: acts upstream of or within, IGI with Grin2a PMID:20661302
- Mir106a: acts upstream of or within, IEP PMID:25858512
- Snap47: acts upstream of or within, IMP PMID:23395379
- Mir181a-1: acts upstream of or within, IEP PMID:25858512
- Mir26b: acts upstream of or within, IEP PMID:25858512
- Snca: acts upstream of or within, IMP PMID:17689254
- Mir20a: acts upstream of or within, IEP PMID:25858512
- Mir421: acts upstream of or within, IEP PMID:25858512 | involved in, IEA
- Prkcg: involved in, ISO; IEA
- Mir181c: acts upstream of or within, IEP PMID:25858512
- Mir25: acts upstream of or within, IEP PMID:25858512
- Snap25: acts upstream of or within, IMP PMID:23395379
- Mir129-1: acts upstream of or within, IEP PMID:25858512
- Mir7b: acts upstream of or within, IEP PMID:25858512
- Mir181a-2: acts upstream of or within, IEP PMID:25858512
- Mir673: acts upstream of or within, IEP PMID:25858512
- Braf: acts upstream of or within, IMP PMID:16342120
- Prrt1: acts upstream of or within, IMP (occurs in Schaffer axon collateral) PMID:29490264
- Mir132 (microRNA 132): acts upstream of or within, IEP PMID:25858512
- Mir125a: acts upstream of or within, IEP PMID:25858512
- Mir128-2: acts upstream of or within, IEP PMID:25858512
- Mir204: acts upstream of or within, IEP PMID:25858512
- Mir130a (microRNA 130a): acts upstream of or within, IEP PMID:25858512
- Mir320: acts upstream of or within, IEP PMID:25858512 | involved in, IEA
- Grin2d (glutamate receptor, ionotropic, NMDA2D (epsilon 4)): involved in, IBA
- Mir760: acts upstream of or within, IEP PMID:25858512
- Mir467a-1 (microRNA 467a-1): acts upstream of or within, IEP PMID:25858512
- Mir7-2: acts upstream of or within, IEP PMID:25858512
- Slc8a2: acts upstream of or within, IMP (occurs in hippocampal formation) PMID:29274751 | involved in, IMP PMID:12818181; IEA
- Crhr2 (corticotropin releasing hormone receptor 2): involved in, IBA; ISO
- Mir23b: acts upstream of or within, IEP PMID:25858512
- Shank3: involved in, IMP PMID:21558424
- Mir379: acts upstream of or within, IEP PMID:25858512
- Mir126a: acts upstream of or within, IEP PMID:25858512
- Mir138-1 (microRNA 138-1): acts upstream of or within, IEP PMID:25858512
- Ckap5: acts upstream of or within, IMP (occurs in hippocampus CA1) PMID:23936366
- Tnr: acts upstream of or within, IMP PMID:11161481; IMP PMID:17537973
- Mir134: acts upstream of or within, IEP PMID:25858512
- Mir24-2: acts upstream of or within, IEP PMID:25858512
- Mir211: acts upstream of or within, IEP PMID:25858512
- Mir30d: acts upstream of or within, IEP PMID:25858512
- Mir539: acts upstream of or within, IEP PMID:25858512
- Mirlet7c-2: acts upstream of or within, IEP PMID:25858512
- Mir149: acts upstream of or within, IEP PMID:25858512
- Mir150 (microRNA 150): acts upstream of or within, IEP PMID:25858512
- Mir374b: acts upstream of or within, IEP PMID:25858512
- Mir7-1: acts upstream of or within, IEP PMID:25858512
- Mir500: acts upstream of or within, IEP PMID:25858512
- Mir501: acts upstream of or within, IEP PMID:25858512
- Nf1: acts upstream of or within, IGI with Hmgcr PMID:16271875; IMP PMID:16271875
- Caln1: acts upstream of or within, IMP (occurs in synapse) PMID:37355986
- Mir137: acts upstream of or within, IEP PMID:25858512
- Mirlet7e: acts upstream of or within, IEP PMID:25858512
- Mir125b-2: acts upstream of or within, IEP PMID:25858512
- Mir425: acts upstream of or within, IEP PMID:25858512
- Gfap: acts upstream of or within, IMP PMID:8692820
- Mdga1: acts upstream of or within, IMP (occurs in hippocampus) PMID:29281813
- Mir191 (microRNA 191): acts upstream of or within, IEP PMID:25858512
- Mir345: acts upstream of or within, IEP PMID:25858512
- Mirlet7d: acts upstream of or within, IEP PMID:25858512
- Mir222: acts upstream of or within, IEP PMID:25858512
- Pten: involved in, IMP PMID:18082964; IMP (occurs in cerebellar cortex; occurs in cerebellum; occurs in corpus callosum) PMID:18082964
- Mir181d: acts upstream of or within, IEP PMID:25858512
- Mirlet7i: acts upstream of or within, IEP PMID:25858512
- Psen1: involved in, TAS PMID:19118188
- Mir9-2: acts upstream of or within, IEP PMID:25858512
- Mir29b-1: acts upstream of or within, IEP PMID:25858512
- App: involved in, TAS PMID:19118188
- Mir181b-2: acts upstream of or within, IEP PMID:25858512
- Mir101a: acts upstream of or within, IEP PMID:25858512
- Mir872: acts upstream of or within, IEP PMID:25858512
- Mir1983: acts upstream of or within, IEP PMID:25858512
- Mir99a: acts upstream of or within, IEP PMID:25858512
- Mir434: acts upstream of or within, IEP PMID:25858512
- Slc1a1: acts upstream of or within, IMP PMID:19923291 | involved in, IMP PMID:29229708
- Mir29a: acts upstream of or within, IEP PMID:25858512
- Mir540: acts upstream of or within, IEP PMID:25858512
- Mir674: acts upstream of or within, IEP PMID:25858512
- Mir187: acts upstream of or within, IEP PMID:25858512
- Rgs14: involved in, IDA PMID:20837545; IBA

Genes annotated directly: involved in, ISO (8):
- Crhr1 (corticotropin releasing hormone receptor 1)
- Gip (gastric inhibitory polypeptide)
- Htr6 (5-hydroxytryptamine (serotonin) receptor 6)
- Htr7 (5-hydroxytryptamine (serotonin) receptor 7)
- Musk (muscle, skeletal, receptor tyrosine kinase)
- Nlgn1 (neuroligin 1)
- Rims1 (regulating synaptic membrane exocytosis 1)
- Unc13a (unc-13 homolog A)

Genes annotated directly: involved in, ISS; ISO (4):
Ptk2b, Prkcz, Nptn, Plk2

GO term: long-term synaptic potentiation
A process that modulates synaptic plasticity such that synapses are changed resulting in the increase in the rate, or frequency of synaptic transmission at the synapse.
Identifier: GO:0060291
Parent terms: is a regulation of synaptic plasticity; is a positive regulation of synaptic transmission
